GO term: negative regulation of epithelial cell proliferation involved in prostate gland development
Species: Bos taurus
Database: Gene Ontology annotations
Description: Any process that decreases the rate, frequency or extent of epithelial cell proliferation that contributes to the progression of the prostate gland over time.
Identifier: GO:0060770
Parent terms: is a negative regulation of epithelial cell proliferation; is a negative regulation of developmental process; is a negative regulation of multicellular organismal process; is a regulation of epithelial cell proliferation involved in prostate gland development; is a negative regulation of reproductive process
Regulates: negatively regulates epithelial cell proliferation involved in prostate gland development
Aspect: biological process
Evidence codes: ISS sequence or structural similarity

Genes annotated directly (1):
- NKX3-1 (NK3 homeobox 1): involved in, ISS
